medulloblastoma cell line
Homo sapiens, Harmonizome dataset TISSUES Text-mining Tissue Protein Expression Evidence Scores

Set type: tissue
Association: protein-tissue associations from automated text-mining of biomedical literature
Measurement: association by text-mining

Genes (206):
HPDL, CWC27, DIS3L, PROM1, MXD3, ZNF157, TUBG2, SAMD3, MYCN, NTRK3, UBE2J1, SHH, OVCA2, PTCH1, TP53, OTX2, NECTIN3, GCN1, IL13RA2, MSI1, CREBZF, GLI1, HHIP, IGF1R, C9orf78,
PPM1D, ENO2, MYC, AURKA, KIF14, HIC1, NOTCH2NLA, NOTCH2, MSI2, ABCA8, TP73, NTF3, DDX1, LASP1, BRD4, S100A10, SMO, IRS1, PPP1R12A, ZFAT, MAP2K2, IL13RA1, PIKFYVE, LRP1B, DAPK3,
TOP1, KIF4A, HNRNPF, KCNN3, SYP, IL4R, DMBT1, STRADA, TUBG1, CTNNA3, PCDH10, MCM4, GDI2, ING4, PCGF2, BDP1, RAD51, DKK1, PLPP3, CDKN1A, NGF, AKT1, HTATIP2, S100A6, CCND2,
NGFR, CASP8, EIF6, SMPD3, MET, TNFSF10, FAXDC2, MAP2, FBXO17, SULT1A1, NMBR, ELAVL4, CCNG2, PIAS3, ALDH1B1, ANXA5, ZFX, ESRRG, CTNNA1, S100A2, CDKN2A, ELAVL2, MAPK7, EWSR1, STAT3,
RASSF1, SHC1, BLVRB, NOTCH1, PIK3CD, CDC25C, RAD21, EGFR, HRAS, AKR1B10, PINX1, CCND1, EIF2AK4, POU3F4, TNFRSF10A, CNMD, NES, CTCFL, SDCBP, KHDRBS3, GRIN1, PRDX3, MAPK1, MLNR, PAX3,
SLC35B2, CUX1, CNTFR, HHAT, CASP3, USP9X, DBT, ERCC4, BAX, LRP8, PIK3CB, RB1, CDK6, GRIK4, PDGFRB, WNK4, IGFBP7, MYCL, OTX1, PTHLH, LXN, KDM1A, IRF2, HDAC9, GCLM,
DNTT, FASLG, DAP, ID4, KLK15, MCM2, WNT7A, RAC3, RAC1, WEE1, GLUL, GNRH2, IGF1, MMP9, SLC16A1, SCG5, DAZL, HNRNPAB, CTNNB1, GRIN2D, ARNT, GRM4, PDSS1, CFLAR, CDKN2B,
CSNK2A1, SLC7A11, SAG, MMP1, TIMP1, HNF4A, B3GAT1, NMB, FOXG1, UGCG, PML, PTMS, SOX2, GLI3, GRPR, SARS1, GRIA2, MC1R, H3-7, H3-3B, H3-3A, ELAVL1, ATG5, ALB, RHD,
SRC, MTR, LRP5, GJA1, AREG, SMPD1
